17145885-Table1b
Homo sapiens, Harmonizome dataset GeneSigDB Published Gene Signatures

Study: PMID:17145885
Link: http://genesigdb.org/genesigdb/signaturedetail.jsp?signatureId=17145885-Table1b
Set type: PubMedID
Association: gene-PubMedID associations by PubMedID of publication reporting gene signature
Measurement: association by data aggregation

Genes (18):
DUSP5, CX3CL1, IER3, MAFF, FOSL1, F3, EPHA2, G0S2, VEGFA, JUN, TGFA, CCN1, HMGA2, PHLDA2, CCND1, DUSP4, IL11, DUSP6
